axon
Homo sapiens, Harmonizome dataset GO Cellular Component Annotations 2015

The long process of a neuron that conducts nerve impulses, usually away from the cell body to the terminals and varicosities, which are sites of storage and release of neurotransmitter. (Gene Ontology, GO_0030424)

Link: http://amigo.geneontology.org/amigo/term/GO:0030424
Set type: cellular component

Genes (198):
ACADM, ACTB, ADAM21, ADAM22, ADCY10, ADGRL1, ALCAM, ALDOC, AMIGO1, APP, ATAT1, ATCAY, ATL1, ATP1A3, AVIL, AZIN2, BACE1, BIN1, BSN, CA2, CADM1, CADM2, CALB1, CANX, CCK,
CCL2, CCN3, CCSAP, CDK5, CDK5R1, CHAT, CHRNA10, CNR1, CNTN4, CNTNAP2, COBL, COMT, CORO1A, CPNE6, CTNNA2, CYP17A1, DAB2IP, DCC, DDC, DICER1, DLG4, DOCK7, DRD2, DSCAM, DST,
DTNA, DTNBP1, DVL1, EPHA4, EPHA5, EPHB1, EPHB2, FAM168B, FEZ1, FGF13, FKBP15, FZD3, GABRA2, GABRG2, GAD2, GAP43, GHRL, GPER1, GRIK3, GRM2, GRM3, GRM7, HAP1, HCN1, HDAC6,
HEPACAM, HOMER1, HTR2A, HTR3A, HTT, IGF2BP1, IGHMBP2, IGSF8, IGSF9, IL1RAPL1, IQGAP1, IRX3, KATNA1, KATNB1, KCNA2, KCNA4, KCNC2, KIF13B, KIRREL3, KLC1, KLHL20, KLHL24, LDLRAP1, LLGL1, LPAR3,
LRFN3, LRP8, LRRC4B, LRRK2, LRRTM1, MACO1, MAF1, MAP2K1, MAP2K4, MAP3K12, MAPK1, MAPK8IP1, MAPT, MINK1, MME, MTMR2, MTPN, MUL1, MYCBP2, MYH10, MYH14, MYO1D, MYO6, NCAM2, NCDN,
NCS1, NECTIN1, NEFH, NEFL, NEFM, NEK3, NF1, NFIB, NGDN, NRG1, NRP1, NRTN, NTNG2, NTRK1, OMP, PAFAH1B1, PAK1, PALM, PARK7, PDE2A, PINK1, PPT1, PRPH, PRSS12, PSEN1,
PSEN2, PTK2B, PTPRK, PTPRO, PVALB, RAB11A, RAB3A, RAB5A, RNF6, ROBO3, SACS, SARM1, SCN10A, SCN11A, SCN2A, SEMA3A, SEMA6A, SEPTIN11, SETX, SLC17A7, SLC38A7, SLC6A1, SLC6A3, SMURF1, SNCA,
SPHK1, SRCIN1, STAT1, STMN2, STMN3, STMN4, SYDE1, TAC1, TENM3, TGFB1, TGFB2, TNFRSF1A, TNFRSF21, TNK2, TPGS1, TUBB3, UCHL1, UHMK1, UNC13A, VPS16, YWHAE, ZFYVE27, ZPR1
